# antigen processing and presentation of exogenous protein antigen via MHC class Ib, TAP-dependent

Organism: Rattus norvegicus
Source: Gene Ontology annotations
Aspect: biological process
Evidence codes: ISO sequence orthology

The process in which an antigen-presenting cell expresses a peptide antigen of exogenous origin on its cell surface in association with an MHC class Ib protein complex following intracellular transport via a TAP (transporter associated with antigen processing) pathway. The peptide is typically a fragment of a larger exogenous protein which has been degraded within the cell and is dependent on TAP transport from the cytosol to ER for association with the MHC class Ib molecule. Class Ib here refers to non-classical class I molecules, such as those of the HLA-E gene family.

Genes annotated directly (2):
- B2m (beta-2 microglobulin): acts upstream of or within, ISO
- Tap2 (transporter 2, ATP binding cassette subfamily B member): acts upstream of or within, ISO

Identifier: GO:0002481
Synonyms: exogenous peptide antigen processing and presentation via MHC class Ib, TAP-dependent; TAP-dependent antigen processing and presentation of exogenous peptide antigen via MHC class Ib; TAP-dependent exogenous peptide antigen processing and presentation via MHC class Ib
Parent terms: is a antigen processing and presentation of exogenous peptide antigen via MHC class Ib
